Organism: Mus musculus
Source: MSigDB 2026.2.Mm, GO cellular component

Members (253):
2410137M14Rik, Abca1, Actg1, Adam8, Ambra1, Amelx, Amn, Amot, Ang, Ang2, Ang4, Ang5, Ang6, Anxa11, Anxa3, Ap2a1, Ap2a2, Ap2b1, Ap2m1, Ap2s1, Apoa1, Appl1, Appl2, Arf6, Arrb2,
Atg14, Avpr1a, Avpr2, B2m, Becn1, Btbd8, Calr, Capg, Ccl2, Cd2ap, Cd82, Cdc42, Cdc42ep2, Cdc42ep4, Cemip, Clec4e, Cltc, Coro1a, Cpne6, Csf3, Csf3r, Ctla4, Ctss, Cubn, Cybb,
Dab2ip, Dmbt1, Dnm1, Dnm2, Dpp4, Drd2, Drd3, Dync1li1, Dysf, Ecpas, Egfr, Ehd1, Ehd2, Ehd3, Ehd4, Elane, Epn2, Eps15, Evl, Ffar4, Flnb, Flot2, Fmnl1, Fth1, Ftl1,
Gapvd1, Gipc1, Gsn, H2-D1, H2-K1, H2-M1, H2-M10.1, H2-M10.2, H2-M10.3, H2-M10.4, H2-M10.5, H2-M10.6, H2-M11, H2-M2, H2-M3, H2-M5, H2-M9, H2-Q1, H2-Q10, H2-Q2, H2-Q4, H2-Q6, H2-Q7, H2-T22, H2-T23,
H2-T24, H2-T3, Havcr1, Heatr5a, Heatr5b, Hvcn1, Hyal2, Igf2r, Inpp5b, Inpp5f, Irgm1, Itsn1, Kif16b, Kif5b, Kifc1, Lamp1, Lamp2, Lck, Lmbrd1, Lpar1, Lpar2, Lrp2, Lrrk2, Mcoln1, Mpeg1,
Mpo, Mtmr4, Mtor, Myh9, Myo18a, Myo1c, Myo1e, Myo6, Ngfr, Nlgn3, Nod1, Nod2, Nrxn1, Ocln, Ocrl, Pfpl, Pik3c2b, Pik3c3, Pikfyve, Pip4p1, Pip4p2, Pla2g5, Pld1, Pld4, Plekhg5,
Rab10, Rab11a, Rab11b, Rab11fip3, Rab11fip4, Rab11fip5, Rab12, Rab13, Rab14, Rab17, Rab20, Rab22a, Rab23, Rab24, Rab31, Rab32, Rab34, Rab35, Rab38, Rab39, Rab43, Rab5a, Rab5b, Rab5c, Rab7,
Rab7b, Rab8a, Rab8b, Rab9, Rab9b, Rabep1, Rabgef1, Rala, Rap1a, Rapgef1, Rapgef2, Rapgef6, Rilp, Rin1, Rin2, Rin3, Rinl, Rnf115, Scara5, Scarb2, Scimp, Sec61a1, Sgip1, Sh3kbp1, Slamf1,
Slc11a1, Slc15a2, Slc18a3, Slc48a1, Slc5a7, Slc9a9, Smo, Snap91, Snx3, Sphk1, Srgap2, Stam2, Ston1, Ston2, Stx11, Stx12, Stx4a, Stx6, Stx7, Stx8, Stxbp1, Stxbp2, Stxbp3, Stxbp4, Syk,
Syt11, Syt7, Tap1, Tapbp, Tbc1d5, Tcirg1, Tirap, Tlr1, Tlr2, Tlr6, Tlr7, Tlr9, Trf, Trim14, Tyrp1, Unc13b, Unc93b1, Uvrag, Vamp3, Vamp4, Vamp8, Vim, Vps11, Vps26b, Vps9d1,
Was, Zdhhc5, Zyx

Gene list: GOCC_ENDOCYTIC_VESICLE
endocytic vesicle
Exact source: GO:0030139
